# TWIST2 (twist family bHLH transcription factor 2)

Organism: Homo sapiens
Source: ChEA3 tissue library, pancreas
Content: genes co-expressed with the factor in samples of this tissue

Co-expressed genes (300):
CSN2 RP11-810K23.10 HRH3 MUCL1 NF1P1 SDAD1P4 TCAP RP11-810K23.9 CSN1S2AP RP11-294C11.11 CDK15 ENPP3 ANKRD26P3 RP11-546M4.1 OR4N3P UCP1 CCN3 ATP5PDP2 PRR9 ATP5PBP5 ZKSCAN7P1 LIX1 DKK4 RP11-294C11.7 PAGE4
STATH IGHVIII-20-2 TMEM114 APCDD1 UBE2V1P11 SYT6 PRR27 TMEM132C NKD1 NF1P2 RP11-545E8.1 RP11-1037D22.1 RBFOX1 OR11J5P CTC-447K7.1 OR4N4 KRTAP6-2 STARD3 SLC45A2 SMPX ASNSP6 AC136352.3 CTB-95D12.1 FGF3 RPS10P21
AC171558.1 OR7E101P ZAP70 CHRNA6 SLC26A10P DKK3 TPM3P8 DNAH9 RP11-290L7.3 CTD-2233C11.3 RP11-185J20.2 PLCZ1 ERC2 RP4-718P11.1 RP11-82O2.2 NF1P9 RP11-144C9.1 HPS4 RGS13 RP11-413N13.1 ODAM OR11K1P RP11-495P10.4 NDFIP1P1 HSPA12A
CA4 C11orf98P1 SELENBP1 GNAL OLFM3 ITGA8 ANP32BP3 CLDN5 KRTAP21-1 RPL6P2 TTLL7 CYP51A1P3 ANKRD20A11P GPR15 XIRP2 CACNA2D3 AXIN2 RP11-1036F1.1 SGCG RIMS3 KRTAP6-3 CRYGN BSX NBPF20 PRSS56
PGBDF ASPNAT TRHDE TATDN2P3 ZNF663P KCNJ5 KRTAP22-2 SCML1 IQCH NFAM1 AR RP11-378I6.2 RP11-200A13.3 C20orf204 WNT16 NTM CYP4F29P DEFB136 GATA1 RASL11B AC136896.2 LSAMP LEF1 MTND5P40 RP11-928F19.3
HEPN1 CTD-2218K11.3 KCNA10 AGXT2 RP11-1236K1.11 TTC29 DMRT2 LRCOL1 TRDJ4 CHCHD4P2 ADRB3 RP11-315O8.1 GRIK4 RP11-665E10.3 TMEFF2 NKAIN2 TBXT SETP21 COLGALT2 RP11-428I12.1 RP11-627D16.2 PDZD4 ROBO3 CPNE6 HOXC4
ENO1P2 NTNG2 POLN COL6A4P2 OSBPL6 HEY1 ARMC5 LAMP5 RHOT1P2 FIBCD1 RP11-528M18.3 ST8SIA2 AC005178.1 TBX3 NXPH3 RP11-180I4.1 HDAC1P1 CSNK2A3 GPX5 HOXC5 RBM24 GAS2L2 RP11-11L12.2 SHOX2 RP11-75N20.2
RPL12P48 AFAP1L1 SPOCK1 GRIA1 GAL3ST4 AC092421.1 CASS4 FLT3LG RBM20 ANKFN1 LINGO1 PDE2A RP4-655L22.5 ACAN GRAPL SYTL2 HMGB1P29 ACTN2 ISM1 TRAJ58 MYH7B RP11-814E24.1 TENM2 CACNA1S RPL7P40
IGKV6-21 RP11-32B5.1 TNFRSF1B CHST1 HYI TSPAN5 GPR37 ARHGEF25 WDR86 LRRIQ3 TRDC CRLS1 LAMA2 RP11-1081M5.3 HOXB4 MAPK11 RP11-185O21.1 PRKCZ IGHVII-1-1 UACA DCHS2 SP5 SLC9A2 AP000567.27 CTD-2138O14.1
KREMEN1 WBP1L CPT1C SNRPFP2 PNISR WFIKKN2 CTD-2206G10.2 ANKRD24 KCNH3 IGHVIII-44 REEP1 RP11-762N20.1 MPPED2 NOTUM APBA2 SNPH RP11-291C6.1 TBX5 RUNX2 TPBGL RP11-278I4.1 ZMAT4 CEP112 CD4 RERGL
CMKLR1 DSTYK MMP28 KIF21B CHL1 ZMAT3 AK4P2 DCN GRAMD4P5 TLL1 RPS12P5 ACAP1 TMEM97P2 MYOZ3 CELF6 OR4H6P RAPGEF3 ADCY3 RASL10B RP11-294C11.8 RNF183 RP11-294C11.3 TRIM60P19 C2CD2 PDXK
RP11-471J7.1 AL513122.1 RP13-228J13.6 TCF7 OR52B6 TMC1 OR7E97P CXADRP2 CTD-3030D20.1 TMEM204 GABRG3 CTC-550B14.10 HP1BP3 C22orf31 OR2A1 PSD2 CLTCL1 ITPR2 OR2A4 GARNL3 ETV5 RP11-64K10.1 KRTAP20-1 OR7E93P HS3ST4
